Gene list: Cercopithecine betaherpesvirus 5 nuclear egress lamina protein (gene: UL53)
Species: Homo sapiens
Database: Enrichr library Virus-Host PPI P-HIPSTer 2020
Set type: human proteins that interact, or are predicted to interact, with a virus or viral protein
Resource: http://phipster.org/

Genes (17):
YWHAZ SRC ATM GRB2 YWHAE STAT3 CSNK2A1 SFN YWHAQ STAT1 YWHAH BRCA1 YWHAG CTNNB1 YWHAB ARHGEF4 CDK2
